Organism: Mus musculus
Source: MSigDB 2026.2.Mm, Mammalian Phenotype Ontology

Members (32):
Wfikkn1, Tmem182, Rps6kb1, Barx2, Efemp1, Ppargc1a, Inhbb, Plaat3, Pax7, Dmd, Dnm2, Col12a1, R3hdml, Hoxc10, Mtor, Plaat1, Nos1, Ryr1, Stim1, Slc6a6, Tmem263, Inhba, Magel2, Ighmbp2, Col6a3,
Mstn, Mir92b, Prmt7, Fst, Myh3, 2310065F04Rik, Wfikkn2

Gene list: MP_ABNORMAL_SKELETAL_MUSCLE_WEIGHT
any anomaly in the average skeletal muscle weight
Exact source: MP:0010237
